# autosomal recessive congenital ichthyosis 14

Organism: Mus musculus
Source: Alliance of Genome Resources disease annotations
Evidence codes: IEA electronic annotation

An autosomal recessive congenital ichthyosis that is characterized by lamellar ichthyosis, ectropion, eclabium and hyperkeratosis that has material basis in homozygous or compound heterozygous mutation in the SULT2B1 gene on chromosome 19q13.

Associated genes (1):
- Sult2b1 (sulfotransferase family, cytosolic, 2B, member 1): implicated via orthology, IEA based on SULT2B1 (Hsa)

Identifier: DOID:0080258
Synonyms: ARCI14; SULT2B1-RELATED CONDITION
Parent terms: is a autosomal recessive congenital ichthyosis
